PMC3470785-NIHMS377161-supplement-14.pdf-213-NR3C1 NR3C1
Homo sapiens, Enrichr library Rummagene transcription factors

Study: PMC3470785
Set type: gene sets mined from supplementary tables of open-access papers
Resource: https://rummagene.com/

Genes (19):
- AKR7A2 (aldo-keto reductase family 7 member A2)
- AKR7A3 (aldo-keto reductase family 7 member A3)
- AKR7L (aldo-keto reductase family 7 like (gene/pseudogene))
- BAIAP3 (BAI1 associated protein 3)
- BOP1 (BOP1 ribosomal biogenesis factor)
- CD24 (CD24 molecule)
- FBXL18 (F-box and leucine rich repeat protein 18)
- HOXB9 (homeobox B9)
- ITGA7 (integrin subunit alpha 7)
- NPHP4 (nephrocystin 4)
- POU6F1 (POU class 6 homeobox 1)
- PPP1R13B (protein phosphatase 1 regulatory subunit 13B)
- RTEL1 (regulator of telomere elongation helicase 1)
- SEC14L4 (SEC14 like lipid binding 4)
- SIGLEC14 (sialic acid binding Ig like lectin 14)
- SIGLEC5 (sialic acid binding Ig like lectin 5)
- VAC14 (VAC14 component of PIKFYVE complex)
- YIPF3 (Yip1 domain family member 3)
- ZSWIM8 (zinc finger SWIM-type containing 8)
